Organism: Homo sapiens
Source: miEAA, NPInter mature

microRNAs (1):
hsa-miR-106a-3p

microRNA set: AC093495.4
